Splenic Hypoplasia
Rattus norvegicus, Rat Genome Database disease ontology annotations

Identifier: DOID:9003735
Synonyms: Asplenia; Familial Asplenia; FAMILIAL ISOLATED CONGENITAL ASPLENIA; ICAS; Isolated Congenital Asplenia; Isolated Congenital Hyposplenia
Parent terms: is a primary immunodeficiency disease
Evidence codes: ISO sequence orthology

Genes annotated directly (5):
- Dnah11 (dynein, axonemal, heavy chain 11): ISO from ClinVar PMID:24033266
- Dynlt2b (dynein light chain Tctex-type 2B): ISO from ClinVar PMID:25741868
- Kmt2d (lysine methyltransferase 2D): ISO from ClinVar PMID:28492532
- Rpsa (ribosomal protein SA): ISO from OMIM; ISO from ClinVar PMID:17576681
- Slc35a2 (solute carrier family 35 member A2): ISO from ClinVar
